Leigh syndrome
Homo sapiens, GenCC gene-disease validity submissions

Identifier: MONDO:0009723

Genes (114):
- ADAR (adenosine deaminase RNA specific): limited (autosomal recessive, ClinGen) PMID:11099415 PMID:25613900
- AIFM1 (apoptosis inducing factor mitochondria associated 1): moderate (x-linked, ClinGen) PMID:15526035 PMID:18309327
- ATP5MK (ATP synthase membrane subunit k): moderate (autosomal recessive, ClinGen) PMID:18853439 PMID:21345788
- BCS1L (BCS1 ubiquinol-cytochrome c reductase complex chaperone): limited (autosomal recessive, ClinGen) PMID:10508156 PMID:11528392
- BTD (biotinidase): moderate (autosomal recessive, ClinGen) PMID:18645204 PMID:21051254
- CLPB (ClpB family mitochondrial disaggregase): limited (autosomal recessive, ClinGen) PMID:25597510 PMID:25597511
- COQ9 (coenzyme Q9): limited (autosomal recessive, ClinGen) PMID:19375058 PMID:20495179
- COX10 (cytochrome c oxidase assembly factor heme A:farnesyltransferase COX10): moderate (autosomal recessive, ClinGen) PMID:2167310 PMID:12928484
- COX15 (cytochrome c oxidase assembly factor COX15): limited (autosomal recessive, ClinGen) PMID:11788607 PMID:12474143
- COX4I1 (cytochrome c oxidase subunit 4I1): limited (autosomal recessive, ClinGen) PMID:18853439 PMID:28593021
- COX8A (cytochrome c oxidase subunit 8A): limited (autosomal recessive, ClinGen) PMID:25613900 PMID:26685157
- COXFA4 (cytochrome c oxidase associated subunit FA4): limited (autosomal recessive, ClinGen) PMID:23746447 PMID:25613900
- DLAT (dihydrolipoamide S-acetyltransferase): moderate (autosomal recessive, ClinGen) PMID:15070761 PMID:16049940
- DLD (dihydrolipoamide dehydrogenase): definitive (autosomal recessive, ClinGen) PMID:8506365 PMID:8968745
- DNM1L (dynamin 1L): limited (autosomal dominant, ClinGen) PMID:18853439 PMID:27301544; limited (autosomal recessive, ClinGen) PMID:18853439 PMID:19578372
- EARS2 (glutamyl-tRNA synthetase 2, mitochondrial): definitive (autosomal recessive, ClinGen) PMID:22492562 PMID:27117034; strong (autosomal recessive, PanelApp Australia) PMID:22492562 PMID:23008233
- ECHS1 (enoyl-CoA hydratase, short chain 1): definitive (autosomal recessive, ClinGen) PMID:25125611 PMID:25393721
- ETHE1 (ETHE1 persulfide dioxygenase): definitive (autosomal recessive, ClinGen) PMID:16376514 PMID:18593870
- FARS2 (phenylalanyl-tRNA synthetase 2, mitochondrial): moderate (autosomal recessive, ClinGen) PMID:22499341 PMID:22833457
- FASTKD5 (FASTK mitochondrial RNA regulator 5): moderate (autosomal recessive, G2P) PMID:40499538
- FBXL4 (F-box and leucine rich repeat protein 4): definitive (autosomal recessive, ClinGen) PMID:23993193 PMID:23993194
- FOXRED1 (FAD dependent oxidoreductase domain containing 1): moderate (autosomal recessive, ClinGen) PMID:20818383 PMID:25678554; moderate (autosomal recessive, Laboratory for Molecular Medicine)
- GFM1 (G elongation factor mitochondrial 1): moderate (autosomal recessive, ClinGen) PMID:17160893 PMID:18853439
- GFM2 (GTP dependent ribosome recycling factor mitochondrial GFM2): moderate (autosomal recessive, ClinGen) PMID:19716793 PMID:22700954
- GTPBP3 (GTP binding protein 3, mitochondrial): moderate (autosomal recessive, ClinGen) PMID:25434004 PMID:27184967
- HIBCH (3-hydroxyisobutyryl-CoA hydrolase): definitive (autosomal recessive, ClinGen) PMID:17160907 PMID:24299452
- HPDL (4-hydroxyphenylpyruvate dioxygenase like): moderate (autosomal recessive, ClinGen) PMID:18853439 PMID:32707086
- IARS2 (isoleucyl-tRNA synthetase 2, mitochondrial): limited (autosomal recessive, ClinGen) PMID:25130867 PMID:25613900; supportive (autosomal recessive, Orphanet) PMID:39169373
- KGD4 (alpha-ketoglutarate dehydrogenase subunit 4): limited (autosomal recessive, Ambry Genetics)
- LIAS (lipoic acid synthetase): limited (autosomal recessive, ClinGen) PMID:11389890 PMID:16135825
- LIPT1 (lipoyltransferase 1): moderate (autosomal recessive, ClinGen) PMID:24256811 PMID:24341803
- LONP1 (lon peptidase 1, mitochondrial): limited (autosomal recessive, ClinGen) PMID:18853439 PMID:29518248
- LRPPRC (leucine rich pentatricopeptide repeat containing): definitive (autosomal recessive, ClinGen) PMID:12529507 PMID:18853439
- MECR (mitochondrial trans-2-enoyl-CoA reductase): moderate (autosomal recessive, ClinGen) PMID:25613900 PMID:27817865
- MFF (mitochondrial fission factor): moderate (autosomal recessive, ClinGen) PMID:25613900 PMID:26783368
- MORC2 (MORC family CW-type zinc finger 2): limited (autosomal dominant, ClinGen) PMID:25613900 PMID:30624633
- MRPS34 (mitochondrial ribosomal protein S34): moderate (autosomal recessive, ClinGen) PMID:25613900 PMID:25816300
- MT-ATP6 (mitochondrially encoded ATP synthase 6): definitive (mitochondrial, ClinGen) PMID:1456751 PMID:1550128
- MT-CO1 (mitochondrially encoded cytochrome c oxidase I): limited (mitochondrial, ClinGen) PMID:18276892 PMID:24956508
- MT-CO2 (mitochondrially encoded cytochrome c oxidase II): limited (mitochondrial, ClinGen) PMID:25613900 PMID:28521807
- MT-CO3 (mitochondrially encoded cytochrome c oxidase III): limited (mitochondrial, ClinGen) PMID:11063732 PMID:25613900
- MT-ND1 (mitochondrially encoded NADH dehydrogenase 1): definitive (mitochondrial, ClinGen) PMID:15466014 PMID:17535832
- MT-ND2 (mitochondrially encoded NADH dehydrogenase 2): limited (mitochondrial, ClinGen) PMID:16738010 PMID:16996290
- MT-ND3 (mitochondrially encoded NADH dehydrogenase 3): definitive (mitochondrial, ClinGen) PMID:14684687 PMID:14705112
- MT-ND4 (mitochondrially encoded NADH dehydrogenase 4): definitive (mitochondrial, ClinGen) PMID:15576045 PMID:16120329
- MT-ND5 (mitochondrially encoded NADH dehydrogenase 5): definitive (mitochondrial, ClinGen) PMID:11938446 PMID:12624137
- MT-ND6 (mitochondrially encoded NADH dehydrogenase 6): definitive (mitochondrial, ClinGen) PMID:8622678 PMID:10894222
- MT-TI (mitochondrially encoded tRNA isoleucine): limited (mitochondrial, ClinGen) PMID:15121771 PMID:21982779
- MT-TK (mitochondrially encoded tRNA lysine): definitive (mitochondrial, ClinGen) PMID:7739567 PMID:8133313
- MT-TL1 (mitochondrially encoded tRNA leucine 1 (UUA/G)): limited (mitochondrial, ClinGen) PMID:1732728 PMID:9323566
- MT-TV (mitochondrially encoded tRNA valine): moderate (mitochondrial, ClinGen) PMID:9270602 PMID:11799391
- MT-TW (mitochondrially encoded tRNA tryptophan): limited (mitochondrial, ClinGen) PMID:9266739 PMID:12776230
- MTFMT (mitochondrial methionyl-tRNA formyltransferase): definitive (autosomal recessive, ClinGen) PMID:21907147 PMID:23499752
- MTRFR (mitochondrial translation release factor in rescue): definitive (autosomal recessive, ClinGen) PMID:18853439 PMID:20598281; definitive (autosomal recessive, Illumina) PMID:18853439 PMID:20598281
- NARS2 (asparaginyl-tRNA synthetase 2, mitochondrial): limited (autosomal recessive, ClinGen) PMID:25807530 PMID:29980628
- NAXE (NAD(P)HX epimerase): limited (autosomal recessive, ClinGen) PMID:25613900 PMID:27616477
- NDUFA1 (NADH:ubiquinone oxidoreductase subunit A1): moderate (x-linked, ClinGen) PMID:8938439 PMID:10200266
- NDUFA10 (NADH:ubiquinone oxidoreductase subunit A10): limited (autosomal recessive, ClinGen) PMID:21150889 PMID:22200994
- NDUFA12 (NADH:ubiquinone oxidoreductase subunit A12): limited (autosomal recessive, ClinGen) PMID:21617257 PMID:24717771
- NDUFA13 (NADH:ubiquinone oxidoreductase subunit A13): moderate (autosomal recessive, ClinGen) PMID:15367666 PMID:25901006
- NDUFA2 (NADH:ubiquinone oxidoreductase subunit A2): moderate (autosomal recessive, ClinGen) PMID:9878551 PMID:17209039
- NDUFA3 (NADH:ubiquinone oxidoreductase subunit A3): limited (autosomal recessive, Ambry Genetics)
- NDUFA9 (NADH:ubiquinone oxidoreductase subunit A9): moderate (autosomal recessive, ClinGen) PMID:22114105 PMID:23223238; limited (autosomal recessive, G2P)
- NDUFAF2 (NADH:ubiquinone oxidoreductase complex assembly factor 2): definitive (autosomal recessive, ClinGen) PMID:16200211 PMID:18180188; strong (autosomal recessive, G2P)
- NDUFAF4 (NADH:ubiquinone oxidoreductase complex assembly factor 4): limited (autosomal recessive, ClinGen) PMID:18179882 PMID:23670274
- NDUFAF5 (NADH:ubiquinone oxidoreductase complex assembly factor 5): definitive (autosomal recessive, ClinGen) PMID:18940309 PMID:19542079
- NDUFAF6 (NADH:ubiquinone oxidoreductase complex assembly factor 6): definitive (autosomal recessive, ClinGen) PMID:18614015 PMID:22019594
- NDUFAF8 (NADH:ubiquinone oxidoreductase complex assembly factor 8): moderate (autosomal recessive, ClinGen) PMID:27499296 PMID:31866046; strong (autosomal recessive, PanelApp Australia) PMID:31866046
- NDUFB8 (NADH:ubiquinone oxidoreductase subunit B8): moderate (autosomal recessive, ClinGen) PMID:27509854 PMID:27626371
- NDUFC2 (NADH:ubiquinone oxidoreductase subunit C2): moderate (autosomal recessive, ClinGen) PMID:27509854 PMID:27626371
- NDUFS1 (NADH:ubiquinone oxidoreductase core subunit S1): definitive (autosomal recessive, ClinGen) PMID:1582426 PMID:1935949
- NDUFS2 (NADH:ubiquinone oxidoreductase core subunit S2): definitive (autosomal recessive, ClinGen) PMID:11220739 PMID:14749350
- NDUFS3 (NADH:ubiquinone oxidoreductase core subunit S3): moderate (autosomal recessive, ClinGen) PMID:9878551 PMID:14729820
- NDUFS4 (NADH:ubiquinone oxidoreductase subunit S4): definitive (autosomal recessive, ClinGen) PMID:12616398 PMID:14749350; definitive (autosomal recessive, G2P)
- NDUFS7 (NADH:ubiquinone oxidoreductase core subunit S7): moderate (autosomal recessive, ClinGen) PMID:10360771 PMID:15269216
- NDUFS8 (NADH:ubiquinone oxidoreductase core subunit S8): moderate (autosomal recessive, ClinGen) PMID:9837812 PMID:15159508
- NDUFV1 (NADH:ubiquinone oxidoreductase core subunit V1): definitive (autosomal recessive, ClinGen) PMID:11349233 PMID:19672299
- NDUFV2 (NADH:ubiquinone oxidoreductase core subunit V2): limited (autosomal recessive, ClinGen) PMID:26008862 PMID:27509854
- NUBPL (NUBP iron-sulfur cluster assembly factor, mitochondrial): moderate (autosomal recessive, ClinGen) PMID:19752196 PMID:20818383
- OPA1 (OPA1 mitochondrial dynamin like GTPase): moderate (autosomal recessive, ClinGen) PMID:17428816 PMID:18853439
- PDHA1 (pyruvate dehydrogenase E1 subunit alpha 1): definitive (x-linked, ClinGen) PMID:8498846 PMID:8664900
- PDHB (pyruvate dehydrogenase E1 subunit beta): moderate (autosomal recessive, ClinGen) PMID:19924563 PMID:21914562
- PDHX (pyruvate dehydrogenase complex component X): definitive (autosomal recessive, ClinGen) PMID:12557299 PMID:14518830
- PDSS2 (decaprenyl diphosphate synthase subunit 2): moderate (autosomal recessive, ClinGen) PMID:10972372 PMID:17186472
- PET100 (PET100 cytochrome c oxidase chaperone): moderate (autosomal recessive, ClinGen) PMID:8702496 PMID:24462369
- PET117 (PET117 cytochrome c oxidase chaperone): limited (autosomal recessive, ClinGen) PMID:25613900 PMID:27998984
- PNPT1 (polyribonucleotide nucleotidyltransferase 1): moderate (autosomal recessive, ClinGen) PMID:20691904 PMID:23084291
- POLG (DNA polymerase gamma, catalytic subunit): limited (autosomal recessive, ClinGen) PMID:16464011 PMID:16957900
- PTCD3 (pentatricopeptide repeat domain 3): limited (autosomal recessive, ClinGen) PMID:19427859 PMID:25613900
- RANBP2 (RAN binding protein 2): limited (autosomal dominant, ClinGen) PMID:17887960 PMID:18853439
- RNASEH1 (ribonuclease H1): limited (autosomal recessive, ClinGen) PMID:12667461 PMID:26094573
- SCO2 (synthesis of cytochrome C oxidase 2): definitive (autosomal recessive, ClinGen) PMID:10545952 PMID:11673586
- SDHA (succinate dehydrogenase complex flavoprotein subunit A): moderate (autosomal recessive, Ambry Genetics); moderate (autosomal recessive, ClinGen) PMID:1511876 PMID:7550341
- SDHAF1 (succinate dehydrogenase complex assembly factor 1): limited (autosomal recessive, ClinGen) PMID:19465911 PMID:22995659
- SERAC1 (serine active site containing 1): definitive (autosomal recessive, ClinGen) PMID:22683713 PMID:23707711
- SLC19A3 (solute carrier family 19 member 3): definitive (autosomal recessive, ClinGen) PMID:19879271 PMID:23423671
- SLC25A19 (solute carrier family 25 member 19): limited (autosomal recessive, ClinGen) PMID:17035501 PMID:18280798
- SLC25A4 (solute carrier family 25 member 4): limited (autosomal dominant, ClinGen) PMID:25613900 PMID:27693233
- SLC25A46 (solute carrier family 25 member 46): limited (autosomal recessive, ClinGen) PMID:25613900 PMID:26168012
- SLC39A8 (solute carrier family 39 member 8): limited (autosomal recessive, ClinGen) PMID:22563477 PMID:25613900
- SQOR (sulfide quinone oxidoreductase): limited (autosomal recessive, ClinGen) PMID:22067608 PMID:27977873
- SSBP1 (single stranded DNA binding protein 1): limited (autosomal dominant, ClinGen) PMID:25613900 PMID:27977873
- SUCLA2 (succinate-CoA ligase ADP-forming subunit beta): definitive (autosomal recessive, ClinGen) PMID:15877282 PMID:17287286
- SUCLG1 (succinate-CoA ligase GDP/ADP-forming subunit alpha): moderate (autosomal recessive, ClinGen) PMID:9128182 PMID:17668387
- SURF1 (SURF1 cytochrome c oxidase assembly factor): definitive (autosomal recessive, ClinGen) PMID:9837813 PMID:9843204; strong (autosomal recessive, Labcorp Genetics (formerly Invitae)) PMID:10443880 PMID:22488715
- TACO1 (translational activator of cytochrome c oxidase I): moderate (autosomal recessive, ClinGen) PMID:19503089 PMID:25044680
- TARS2 (threonyl-tRNA synthetase 2, mitochondrial): limited (autosomal recessive, ClinGen) PMID:24827421 PMID:25613900
- TIMMDC1 (translocase of inner mitochondrial membrane domain containing 1): limited (autosomal recessive, ClinGen) PMID:24344204 PMID:25613900
- TPK1 (thiamin pyrophosphokinase 1): moderate (autosomal recessive, ClinGen) PMID:18853439 PMID:22152682
- TRMU (tRNA mitochondrial 2-thiouridylase): moderate (autosomal recessive, ClinGen) PMID:25058219 PMID:27689697
- TSFM (Ts translation elongation factor, mitochondrial): moderate (autosomal recessive, ClinGen) PMID:17033963 PMID:25037205
- TTC19 (tetratricopeptide repeat domain 19): definitive (autosomal recessive, ClinGen) PMID:21278747 PMID:24397319
- UQCRQ (ubiquinol-cytochrome c reductase complex III subunit VII): limited (autosomal recessive, ClinGen) PMID:18439546 PMID:25613900
- VPS13D (vacuolar protein sorting 13 homolog D): limited (autosomal recessive, ClinGen) PMID:29307555 PMID:29518281

Shown not to apply (2):
- NUP62 (nucleoporin 62): disputed evidence (autosomal recessive, ClinGen) PMID:14718703 PMID:16786527
- MT-TL2 (mitochondrially encoded tRNA leucine 2 (CUN)): disputed evidence (mitochondrial, ClinGen)
